Gene list: layer 2 of PaS
Species: Mus musculus
Database: Enrichr library Allen Brain Atlas
Set type: genes expressed above or below the brain average in a brain structure
Resource: http://www.brain-map.org/

Up-regulated or higher (301):
Ceacam20, Dcc, Hlf, Myadm, Fbln1, Lrtm1, Myom1, Adh4, Kif23, F8, Prdx2, Slc16a12, Trhde, Dsc3, Bdh2, Or51s1, Trps1, Arsi, Slc22a8, Slc14a2, Atp12a, Arhgef16, Htr1a, Ube2l6, Rph3al,
Itgb3bp, Smpdl3b, Podnl1, Cpa6, Rspo2, Gdf15, Slc25a43, Rhbg, Npy1r, Tmem100, Il1f10, Enam, Pth2r, Pcdhb4, Btn2a2, Cyp8b1, Loxl2, Arx, Vezf1, Chl1, Knl1, Iqcf5, Rag1, Arhgap28, Piwil4,
Xrcc3, F3, Cox4i2, Zbtb33, Rgs18, Arhgap5, Terf2, Pygl, Lins1, Ccnb3, Terf2ip, Lrit2, S100g, Cbln3, Nrm, Sun5, Hs6st3, Cbr3, Ntsr1, Alg14, Six5, Cpb2, Bik, Loxl4, Slc26a1,
Tslp, Myocd, Cdrt4, HIST2H2BF, Parp14, Slc15a1, Aebp1, Dok5, Cip2a, Rhcg, Rxfp2, Bmp4, Agbl3, Cdh12, Pgm2, Zbtb16, Or5ar1, Ube2i, Thbd, Cdk2, Foxd3, Aga, Wtip, Gpr161, Mis18bp1,
Atf7, Triap1, Vax1, Dnajb13, Gabra5, Clec12a, Grm2, Adam29, Spint1, Entpd8, Klf5, Foxd1, ZNF729, OR11L1, Rnf43, Rnase12, Mybl1, Chek1, Abcb7, Tgm5, Dkk3, Ankrd17, Nt5c1b, Tekt3, Serpinb13,
Cdc25c, Nt5c2, Ca1, Itln1, Ahrr, Slc17a3, Exoc3l, Cercam, Ccl28, Cdh20, Plcxd3, Nfix, Tmem221, Cldn1, Nkg7, Adam20, Id3, Zfp64, Tmem44, Lhx4, Pkhd1l1, Stab1, Dkk1, Tmem236, Mdp1,
Neurod6, Igdcc3, Omd, Gosr1, Ier5, Fgf7, Samd7, Lcn6, Cst6, Pnmt, Nedd9, Tcf4, Ccn1, Slamf6, Khdrbs2, Sco1, Pcbd2, LOC102723545, Tinag, Sinhcaf, Pth1r, Sgcd, Crx, Ccl4, Pou5f1,
Slc6a12, Slc16a5, Slc17a4, Tle3, Tnfrsf19, Trp53inp1, Haao, Gdf5, Tnfaip8l3, Capn13, Adcy8, Fiz1, Gli3, Abhd15, Rapsn, Frem2, Rhbdd3, Lgals4, Pcdha1, Satb1, Dppa2, SLCO1A2, Lct, Cth, Fdx1,
Il20rb, Spatc1, Mad2l1bp, Stk17b, Plch1, LOC730159, Myl2, Dtymk, Arhgap19, Bmp3, Slmap, Satb2, Or56a3, Pole, C3ar1, Nr3c2, Stc2, Fabp6, Aldob, Fn1, Elf1, Rbl1, Mybpc3, Tlx1, SAA2-SAA4,
Tekt4, Ntsr2, Rxfp1, Top2b, Polr2c, Ccin, P2rx1, Spmap2l, Tmc1, Msr1, Tssc4, Casp4, Lrrc19, Necab1, Icmt, Pitx3, Adgra3, Lhx2, Lama3, Wfdc8, Gpr33, Lhx1, KIAA1804, Fcgrt, Rnase13,
Zscan29, Arg2, Scaf11, Tafa2, Naa16, Pcdhb12, Lrrc25, AKR1C3, Spaca1, E2f8, Rnf111, Tnfsf15, P2ry6, Crnkl1, Ushbp1, Cldn9, Ap1m2, Fcer2a, Cst11, Spata19, Efemp1, Itgb7, CYP4F22, Tmem45b, Pkdrej,
Cd3e, Tdrd6, Il1rapl2, Zfp473, Opn1mw, Slamf1, Agpat2, Hsd17b6, Cdc14a, Nrk, Tgif2lx1, Cd300lf, Adgrf2, St3gal1, Ptpn7, Ccng1, Wfs1, Cdc25b, Ubxn2b, Taar9, Espnl, Gnpnat1, Cutc, Creb5, Cd44,
Esyt3

Down-regulated or lower (300):
Olig3, Mmel1, Samhd1, Fam81b, Sufu, Gkap1, Chordc1, Zfp30, Rbbp6, Bpnt2, Ctdp1, Trex1, Col16a1, C14ORF166, Gnb3, Bcl2l13, C15ORF26, Srsf1, Phlpp1, Tead4, Grhl2, Ltc4s, Slc10a7, Efhc2, Klhl29,
Plekhm3, Gng7, Folr2, Rassf6, Adgrf5, Vps4b, Ranbp17, Dhrs13, Prdx5, Rab37, Casp8ap2, Clca2, Fbxl4, Myc, Musk, Zmpste24, Sos2, Mab21l2, Coq7, Tmc4, Agpat4, Golgb1, Mmp15, Tbc1d23, Avil,
Drd5, Paqr5, Pgrmc2, Zfp217, Ppm1n, Slc25a17, Phactr4, Rassf4, Bcl2, Ythdc1, Slc25a25, Lyrm4, Zfp462, Chst7, Ubfd1, Nrsn1, Ptchd1, Mesd, Slc25a34, Pym1, Rpl8, Plcb4, Oc90, Zhx1, Acly,
Scn10a, Ppp1r3f, Dydc2, Fastkd2, Farsa, Tssk4, Glyat, Gpr75, Tfe3, Cdr2, Parn, Scg2, Cyth2, Vasp, Nsun4, Pink1, Cer1, Phb1, Qtgal, Dguok, LOC101929469, Vat1, Ctif, Amy2b, Lpcat1,
Copg2, Tnks, Upk3b, Poldip3, Prpsap2, Tubgcp3, Clcn1, Atg9b, Drc7, Cryba4, C1ORF174, Tmem67, Tprg1l, Sox5, Tspan11, Tbk1, Ostc, Apba3, Iscu, Immt, Cdkl1, Stoml2, Dnajb4, Pik3r4, Mmp7,
Crebl2, Nherf2, Atp11c, Orai1, Osbpl5, Tafa5, Tmem196, Zfp276, Cpsf2, Bmx, Nrip2, Ube2o, Tm9sf4, Rpp30, Eif3f, Cdc50b, Mpnd, Phlpp2, Lmcd1, Tgds, Dync1h1, Plg, MGC50722, Slc6a11, Septin4,
Ldlr, Apeh, Syt4, Ufsp1, Notch4, Cst8, Sgpp1, Ccl11, Mapk15, Whamm, Tyw3, Lrrc27, Pkn2, Bank1, Fig4, Adhfe1, Mxd3, Pdcl3, Nsfl1c, Oasl2, Tmem59, Noc3l, Tkt, Tpmt, Amotl1,
Ampd2, Vat1l, Trim39, Spag7, C9orf72, B4galnt2, Klk6, Ankfn1, Trim56, C1ql4, Cep120, Tjp3, Ppp4c, Ccdc66, Grem2, Sorl1, Dcun1d4, Cyb561d2, Tfpi, Zdhhc22, Plin3, Cat, Mid1, Abt1, Tapbp,
Pgk1, Timcc, Sik3, C16ORF52, Zfp608, Ptk6, Lhfpl3, Sigirr, Zfhx3, Tmem87b, Ret, Sox15, Lancl3, Crebzf, Ndufaf1, Derl3, Srd5a3, Prkch, Clptm1, Hapln2, Dtd1, Vars1, Tbx2, Ift52, Zcchc12,
Rassf8, Tll2, Sema5a, Pcyox1l, Tmbim1, Pappa2, Mttp, Wdr35, Evx1, Ptbp2, Myh10, Abca2, Cacng4, Dlk1, Hexim2, Idh2, Nfatc2, Ntaq1, Fxr1, Zfp1, Sfrp2, Pdhb, Ech1, Enpp4, Top3a,
Chaf1a, Timm23, Gpx2, Agrn, Arl10, Tcerg1l, Gprc5b, Pex6, Fcf1, Sox10, Fhad1, Fggy, Lpin1, Entpd2, Slc5a9, Cox19, Trim26, Gtf3c5, Tbc1d10c, Ano10, Top1mt, Rbm5, Tfap2d, Skp1, Abhd4,
Lrrc8c, Cldn12, Nav1, TAS2R16, Gtf2ird1, C20ORF196, Zfp521, Gtf3c6, Nalf1, Alms1, Traf5, Ccndbp1, Capn5, Nanos3, Fmnl3, Uggt2, Nsrp1, Mrpl19, Dnajc25, Gpr171, Peg10, Slc30a9, NAT6, Nfatc1, Trip11
